Relations of Homo sapiens DNASE1 in curated interaction databases, through Pathway Commons

DNASE1 interacts with ACTA1 (BioGRID/HPRD) [PMID 2395459, 11707283]; ACTA2 (HPRD) [PMID 11707283]; ACTB (BIND/HPRD) [PMID 15711563]; ACTG1 (HPRD) [PMID 11474115]; TRIM25 (BioGRID) [PMID 29117863].